Trl (Trithorax-like) (part 1 of 2)
Drosophila melanogaster, TFLink, small- and large-scale evidence

Targets (3838):
CG30380, Ten-a, ATPsynC, CG14767, Dg, CG31292-RA, myo, CG17328, stmA, Pex19, Cadps, SpdS, CG1074, mAChR-A, CHES-1-like-RB, Usp10, miple2, CG34136-RA, mus81, Moca-cyp, ssp3, CG13445-RA, CG42741, CG17838-RF, Rel,
mfas-RJ, ND-49, RpL18A, sgll, edl, CG15365, CG5888, M7BP, geko, kek2-RA, Corin, CG5953, CG31522, kni, CG31381-RA, CG2211, CG13982, Ahcy, RpL41, PP2A-B'-RK, dod, Tpr2, Hcf, CG13954-RB, hbs,
CG13384-RF, CG4455, RpL15-RB, phu, CG31793, Adgf-A, CG11961, Rbp9, RPA3, CG12104, kcc, MESR4, CG31688, p53, Esp, Vha16-1, Ak3, CG12643, svr, Ntan1, CG14053, CG3609, cas, RhoGAP93B, Hmgs,
CG16956-RA, CG4586, CG4037, p38b, Smyd5, beat-IIb-RA, plexA-RB, dx, CG15894, PGRP-LB, CG11537, ACC, CG31759, CG6330, srp, spidey, CG3085, CG30105, CG6421, alphaTub84B, AMPKalpha, alc, CG9003, CG10433, tx,
CG10175, sv, Fim, CG9981, PNPase, B-H1, gsb, CG8500, Dek-RC, LpR2, CG6854, frj, RhoGAP18B-RD, CG32512, CG42724, PhKgamma-RA, Atg8b, CG32720, AnxB11, CG34144-RA, hid, Tctp, CG46306, mei-W68, wor,
rictor, kek1, Galphaf, RhoGAP19D, RhoGAP71E, GILT1, Jhbp14, mbc-RA, Ras85D, Lk6, ced-6, ben, CG34454-RA, CG43210, mthl10, CG10737, CG11034, CG7656, Aldh-RA, Eb1-RA, Mur2B, CG11537-RA, Tsp66E, CG15760, caup,
CG9332, CG13117, Oct-TyrR, Brd, alph-RE, Mi-2, CG11382, Leash, CtsK1, Ac76E, CG3764, NKCC, CG14450, Zip102B, CG5783, CG10184, unc-13-4A, Ten-m, CG9114, c11.1, ringer, orb-RA, CG8679, MtnA, cav,
CG32039-RA, LBR, CG43814, EMC7, CG6547-RA, DnaJ-1, CG34015, CG10175-RC, Pepck2, nej, CG43333, Mio-RE, CG11049-RE, CG11700, Sf3b6, CG9360, CG33523-RD, GstE5, CG13114-RB, betaNACtes2, IRSp53, CG32243, dan, CG2258, CG14971,
CG33523, CG32264-RB, CG7841, CG8046, Usp5, NK7.1, CG13501, tws, CG12863, CG14085, Prosalpha5, CG3777, hng2, Nt5b, Phlpp, HDAC1, gfA-RA, gce-RA, BOD1, spri, ppk10, l(1)G0196, REG, CG7881, CG10910,
Rdl, modSP, spi, Tango11, Fem-1, Snx3, fz4, ASPP, Mbs, CG11444, CG31230, Droj2, PPP4R2r, aPKC, CG18549, CG30279, Zip99C, Secp43, RpS3A, CG31626-RB, CG3036, Fkbp59, CG42795, CrebB, GEFmeso,
CG4174, Edem1, beat-VII, CG30403, AMPdeam, Dyro, HGTX, skl, CG33474-RA, CG32107, Diedel, Hydr1, Pld, sim, CG1806, Slik, Rab14, Gk1, CG14930, Abca3, CG12917, vls, mub, CG13165-RA, mld-RA,
Polr2F, Su(P), simj, FMRFaR, CG44257, CG30466-RA, CG9945, HmgD, Dhpr, CG34353, CG12531-RA, Pten, Sptr, kn, DAAM, hiw, CG3124, pst-RE, CG31222-RA, sca, bun, CG32032, PyK, uzip, Atpalpha,
CG5381, Dys, Cph, CG12768, CG6398, CG12438, Sans, ph-d, Tbh, Cip4-RB, sol, CG14277, CG14995-RC, CG3566, dome, vvl, Gr94a, lush, Hsc70-5, Zw, CG3823, sprt, mura-RC, CG18132, eIF3m,
melt, nebu, PRL-1, CG32694-RB, CG15269, bwa, Cyp9c1, Raf, CG7985, mol, CG31673, slo, kek6, Su(Tpl), CG9743, CG42806-RB, Phk-3, Octbeta2R, Rap1, Chchd2, Actbeta, Nrt, CG6785, CG10283-RB, Drgx,
mthl9, cg, Dd, Vps8, Ref2, alpha-Est1, ref2-RA, CG4829, CG31808-RC, CG30089, CG7810, CG13921-RC, mt:ND5, RpL7-like, Lgr1, Fmo-2, vari-RB, omd, Lac, SLC22A, CG32306-RD, CG43737, CG14450-RA, noi, Cchl,
barc, cic, CG2003, CG7737, Rubicon, Fuca, CG30375-RA, dgo, cu, Alhambra, foxo, Oda, Gbs-70E, CG14369, CG42700, Cdc50, l(2)k01209, alph, CG13954, CG33695, Gp150-RC, Cad88C, ds, CG12676-RA, Nuak,
CG12828-RA, RhoGAP18B, SLO2, MFS3, CG3862, PQBP-1-RA, Rim-RA, GstE3, wapl, CG8172, CG10602, dnt, Plp, Tom, Cdc37, Agps, kon, Pak, cnc, rhea-RA, Spn2-RA, CG9171, Ppcdc, CG32717-RA, Acadvl,
Spn77Ba, Dll, Crtc, CG12730, CG12112, PlexA, ara, fok, dlg1, C1GalTA, crol, Cox17, CG31098, Mal-A5, CG33932, Ldh, Calx, wwk, CG10462, CG17667-RB, Klp64D, Ip6k, CG30346, wbl, CG2641,
sgl, wgn, His3.3A, CG42750, Eig71Eg, Smr, Spn42De, dve, Mmp2, CG13970, CG43795, AP-2alpha, otp, CG5001, msi-RB, Mst36Fa, sba, CG17319-RA, Hakai, CG44004, disco-r, wit, Cyt-c-p, Chsy, hppy,
rpr, MED26, Tnpo, CG45085, Vha100-2, CAHbeta, aralar1, inaF-D, sno, drl, RhoGAP100F, Ptpmeg2, CG17816, ed, CG8026, apt, CG11241, caps, Hs3st-A, CG11686, mlt, l(3)87Df, orion, Rad51D, GstE6,
Vdup1, veil, Argk1, CG42258, CG6847, CG42331, CG5707, CG32452, Gclm, CG4970, BcDNA.GH05582, Akt, CG13833, CG3829, CG8066, orb-RD, ths-RA, rudhira, sns-RA, Cad96Ca, Arl4, beat-Ic, Eip74EF, CG34133, CG18065-RA,
spz, ics, Osi6, CG31810, Swim, Hsp22, CG5853, how, CG16854, CG33116, CG18157-RA, arm, Dph4, Hs3st-B, Septin4, CG10731, Fim-RC, fs(1)h, Kank, Cdk4, fray, cher, CG45307, BcDNA.GH02439, AGBE-RA,
RyR, CHES-1-like-RA, CHES-1-like, CG9514, CG31612, Chrac-16, Pkn, CG14411, ATP8B, ttm3, Nufip-RA, CG7582, Ca-Ma2d, Shrm, pnr, CG32793-RA, Ccdc85, wkd, Rab32, LManII, CG12115, Aldh, Rdh1, CG10702-RC, f,
CG14891, CG8034, CG1998, DnaJ-H, Cyp6v1, fax, tkv-RC, CG13676, sn, MP1, Ance, Cpr76Bc, CG4168, Ttd14, jbug, Or88a, cact, Nhe2, Rala, CG32647, CG31140-RC, Frq1, CG8389, Ehbp1, mRpS26,
Meltrin, Dhc64C, NELF-B, RpL7A, CG42492-RC, Prx6c, CG43074, CG11776-RA, chk, CG13513, CG5805, CG45092, Ugt37D1, RpL7, ltl, Usp2, Osi24, nAChRalpha4, tna-RB, SecS, CG14053-RA, CG2841, Idgf2, CG10479, Proc-R,
eRF1, Mipp1, whd, shakB, CG11791, CG33181-RD, Abd-B, CG14656-RA, SPoCk-RC, Phf7, Hmbs, jog-RB, ttk, CG1317, CG12716, CG10631, Mrp5, salt, CG11093-RA, Gnf1, Prosalpha6, Pka-R2, CG11068, TER94, srl,
Duba, CG16751, CG18281, Cln7, RhoGAPp190, wg, Drsl6, CG15803, CG12974, mgl, Sema5c, Diap1, Btk, Syt12, grk, CG34007, Tmem214, Myc, CG5946, Sod3, stw, Fsn, CG13978, CG32158-RE, CG9663,
CG43850, Pez, Drsl1, Dad, CG43246, magu, Rab5, CG3364, Mrtf, CG6424, Serinc, St3, tkv-RA, tok, CG10936, Tollo, CG15117, meso18E, vnd, CycB, tsh, CG13339, CG18249-RA, CG31041, CG34034-RA,
Myd88, slv, blow, Hat1, IP3K1-RA, CG2021, prd, lilli, CG4598, LpR1, tey, Membrin, CG3038, Pax, hlk, CG46320, JhI-21, TAF1C-like, CG43229, CG12811, loaf, CG14448, insb, hb, CG32365,
CG16786, CG32541-RA, CG7878, ND-ASHI, TTLL4A, fw, wcy, coro, CG3061, CG10431-RA, peg, CG30154-RA, CG2747, Grip91, Pcyt1, CG9040, Dok, Lerp-RA, slp1, rogdi, Neb-cGP, CG8468, CG14050, gem, prage,
Pvr, rdgB, CG9416, luna, Blos3, erm, CG43147, Mob2, Tpst, Orct, CG11788, Eip63E, Cyt-b5-r, sff, CG34386, CG7322, Gfat1, tal-3A, Glyp, Cyp6d2, IM33, Lim1, tow, TwdlE, CG14830-RA,
Rack1, HisT, mnb, Ggamma30A, Mbs-RA, noc, Mmp1, CG2930, CG4496, smp-30, spdi, CG43293, CG4074, Cad99C, Glut1, Mtmr6, CG9837, Stacl, Cortactin, MnM, mtTFB1, Atf3, CG7166, CG17211-RA, psq,
eEF1alpha2, KP78a, CG4860, sano, CG34318-RA, Ect3, Ca-alpha1T, aSMase, CG13599, oc, hbn, Setx, otk2, CG42353, CG34106-RA, E5, CG11655, Trf2, ogre, Cyp4ad1, dm1, CG3164, blow-RB, Asciz, Dab,
CG32813-RD, CG8788, Zasp52, Shawn, ckd, Sema1a, CG15879, SP2353, CG10864, mRpS16, CG12054, Ca-beta, Ugt35A1, CG44153, Mmp1-RC, ap, ab, mRpL43, CG34164, sr, rgn, CG14608-RC, Fer1HCH-RB, eIF4H1, emb,
nuf, Usp7, CG33658, CG10660, dpr6, Vsx1, CG10186-RA, Vap33, ACSL1, stac, Dmel\CG12688, Nufip, Mocs1, Zcchc7, Adss, CG17834, CG7460, Lis-1, fz2, CG2124, sna, SP, CG32132-RA, blot-RC, CG30460-RA,
CG14408, wupA, CG7102, CG32017, mthl3, 5-HT1A, slpr, trol, Ogdh, CG46385, CG2201, homer-RB, CG13287, CalpB, nAChRbeta3, Tlk, Pbp95, CG10348, blow-RA, CG10903, tacc-RE, CG8541, Sox14, levy, CG15407,
Rac2, rut, CG11905-RJ, CG5191, cib, hth, CG42680, bap, shep, ND-MWFE, CG17838-RE, CG17689-RA, pk, CG13896, Cpr65Ax1, Kr, Wdr62, lbe, CG6891, pdm3, CG15046-RA, CG14857, Gs1, COX7C, wuho,
Sox21a, ush, bin3, CG34310, BtbVII, CG1764, CG12057, en, CG14696, msn, SNF4Agamma, pyx, dpr17, shf, REPTOR, pgant11, Cdep, GstD2, CG15404-RA, CG9839, NKAIN, Ndae1, bab1, CG15236, Ptp4E,
lin-28, D1, RpL26, cv-c, lin-52, ldd, Syp, Dcp-1, CG43902, CG10914, Fatp3, nudC, CG3984, Esyt2, CG43163, CG7330, NLaz, CG6749, X11Lbeta, tna, Nup188, CG42402-RC, CG32767-RB, CG5043, CG14372-RB,
GstE12, OtopLa, aru-RA, Pex11c, Gsc, CG3376, CG14342, rost, NetA, SoxN, lig, CG11426, Gp150, COX7AL2, Hrb87F, CG6357, CG14235-RA, unc-4, dpr15-RA, Poxm, GlcAT-S, bib, corto, CG13921, CG4393,
CG3626, CG14891-RA, fus, E(spl)m7-HLH, ncd, CG8814, BNIP3, CG9331, eEF1alpha1, IntS2, galla-1, CG9920, Hexo2, fz, Swip-1, CG6867, Etf-QO, CG9813, Ir-RC, BORCS5, CG32982, CG9263, CG32107-RA, alpha-Est3, CG9269,
CG13043, BTBD9, CadN2, CG5023, Naprt, Cad74A, Echs1, Ufd1, zfh2, CG13220, Ptp4E-RC, PQBP1, Cht2, Atu, CG43050, lab, IFT52, ATPsynF, eys, CkIIbeta, CG17211, inaE, klar, CG15082, CG12964,
sd, pyr, tin, CG4630, htl, CkIalpha, CG6040, CG6912, Daao1, Cyp313a2, scro, CG18088, ACAT, CG14856, Fic, Rbbp5, lbl, RpS19a, CG5986, CG32813-RC, CG4991, pzg, Gycalpha99B, DIP-theta, CG44194,
Spt20, Nep2, boi-RD, ari-1, egr, CG15828-RB, blo, BCL7-like, ckn, Muc68D, Drat, CG12814, bru3, CG18547, Cyp4aa1, CG14929-RA, LRR, CG10517, CG45087, flfl, Rox8, tai-RA, wdp, CG9084, CG9372,
hbs-RB, CG10026, CG42663, pyd, Fs, sug, CG7369, Rab7, corn, dati, so, eyg, mamo-RC, CG9016, nahoda, CG34331, Ziz, CG43922, Antp, jumu, trn-RA, rg, GILT3, stumps, BcDNA.GH02340,
CG32950, Hel89B, CG43389, UQCR-Q, Faa, Nlg4, Ubc6, CG32447, wun, CG9328, CG14223, CG34346-RD, pb, tll, CG45218, Oli, gce, capu, RecQ5, CG10713, TfIIA-S, CG32782-RC, CG8420, Gale, Reck,
ND-PDSW, bou, CG34331-RA, PKD, Nmdmc, trio-RA, CG33725, cv-2, CG34371-RA, rho-6, p, CG31075, CG12355, IntS6, NfI, CT19744, CG14047-RF, mfas-RK, bl-RB, CG6225, CG6788, CG15609-RE, Fer2LCH, gogo, Pask,
CG45428, Nedd4, sick, CG12128, mbc, dmt, CG8001, eIF4G2, Cyp6a2, gudu, CanA-14F, Sarm, mRpS18B, Hasp, CG17544, CG5068, E(spl)m3-HLH, Rgl, BcDNA.GH05095, rdog, Sdb, trbd, Taf1, cbt, CG43980,
trio, CG43326, CG4119, CG11293-RA, sqh, CG42324, Ugt49B1, Tailor, CG15368, abd-A, Ppn, CG33914, lbk-RA, His1:CG33864, Trf4-1, rho, Psa-RA, CG4831, Rga, Cp110, CG30419, Six4-RB, Girdin, CCHa2, Hsp70Ba,
dnr1, PGRP-LA, conv, PhKgamma, Golgin97, Jupiter, CG5509, ctp, ATPsynbeta, CS-2-RA, olf186-M, Spn28F, HUWE1, CG15067-RA, CG11109, Naa35, IA-2, tal-AA, bowl, Rtnl1, Iris, TTLL12, CG17338, l(3)82Fd-RQ, ss,
Polr1D, Wnt10, CG41452-RA, rn, seq, Setd3, Cyp317a1, Prosap, Pu, CG15250-RA, vari, Reg-2, CG9518, trio-RE, Fili, RpL29, Best2, drk, smal, CG16936-RA, Dic61B, CG31729, CG16972, ND-42, CG16853,
CG8192, Galphai, CG11030, fj, CG8051, MESR3, vkg-RA, rau, MED25, atl, lt, Naxe, Rpt2, Usp39, CG14669-RA, Col4a1, CG15165, Set, Trx2, CG4995, CG11367, Sec16, CG5455, pst, yuri,
CG6106, CG8870, tbrd-3, CG42496, NTPase, CG14669, ITP, lola, robo-RB, uif, CG11857, Psa, phtf, pyd-RJ, CG42514, Not1, CG1662, tj-RB, Akap200, Hr51, Eb1, dpr3, ovo, MED15, Sobp,
Galt, ec, CG5087, chn, ctrip, CG4021, cac, vri, eIF3a, JIL-1, CG5116, CG12581, sesB, CG10877, Fdh, CG43954, Ugt302E1, Cbp53E, Cyp6a17, gt, CG14253, CG15739, Sema2b, CG8765, gro,
yip2, Rtnl1-RD, CG7378, CG15673-RC, CG14830, CG17321, CG12338-RA, fl(2)d, CG33181, SCaMC, slow, Tmhs, tau, CG6005, Vha55, CG9784, CG14982, Vps39, CG33542-RA, beat-Ia-RA, CG34325, Manf, CG13124, CG12214-RB, Kdm2,
Fife, CG34330, CG11740, CG6503, stck, Naam, CG8321, IntS14, CG32264-RE, cv, Ak1, Abcd3, Cp110-RC, CG10962, elav, tou, Dmel\CG30456, stops, arr, gzl, ND-B14.5B, msl-2, Toll-7, CG13024, tmod,
CG33791, CG7720, p8, dpr14, ZnT41F, Tapdelta, TMS1-RA, MYPT-75D, Ilp8, pita, CG33056-RE, Prps, CG46304, CaMKII, ND-B8, Exn, Dmtn, Hsp70Bb, CG5597, CG31998-RA, zld, CG6574, trn, CG15432, CG11180-RA,
CG31619-RB, Sec61alpha, CG13087-RA, scyl, CG42709, CG34370, dj-1beta, mago, Gr97a, WASp, fuz, mab-21, CG7381, THADA, mmy, Mnr, Mec2, EndoU, nes, Rbp1, Cip4, CG13085, stai, CG13384, mav,
Vamp7, Chs2, CG9932, Cdc16, CG10355, CG40006, Piezo, vsg, mthl5, scramb1, Doc3, CG46314, FeCH, AlkB, brwl, Kua, Hers, CG3726, Ccdc56, Gfat2, CG45086, Bbd, hemo, CG18135-RA, Lrch,
msi, pnt, Vps16A, Dbx, Amun, pcs, Mst36Fa-RA, tyn, stg, Pus1, trh, SecCl, chinmo, CG4511, porin, ND-B17.2, BcDNA.GH02712, scny, His3.3B, Mtl, dpr1, Nop17l, CG15822, smg, Vps33B,
CG30440, Obp56f, Mgat2, atms, CG33960-RB, CG9547, CG17493, Fbw5, Orai, CG32762, pod1, CG13895, CG32264-RF, O-fut2, CG14024, Jhbp6, unc-5, CG7884, CG32793, PGRP-SA, CG18265, CG11955, RNF220, cnk, sima,
esc, CG12128-RA, Cdc14, CG11872-RA, Hug, unc-13-RC, lbk, shd, CG12531, CG1648, alpha-Est8, eIF4E1, CG33138-RA, Acsl-RA, GstD9, CG32264, Mat89Ba, ZnT77C, CG10949, dysc, Edem2, sas, Gadd45, CG1146, tapas,
CG15117-RC, bbg, Ntl-RB, mGluR, CG18507, emc, Vha68-2, sgg, Gyg, Ubqn, CG11927, CG1677, agt, Snp, Tob, Prp16, Srp9, Hnf4, mirr, Pop4, CG14185-RA, wda, CG42613, nwk-RA, dre4,
CG10211, metro, E23, CG9503, CG17104, sced, elk-RA, slbo, frm, kuz, alpha-Est7, Teh1, CG7458, Pka-C3, CG12224-RA, Myo28B1, RecQ5-RB, Lamp1, CG8323, raskol, Pfrx, CG7370, ft, BcDNA.GH04637, esn,
CAH7, Cnx14D, kek1-RA, Mst33A, alpha-Man-Ia, 18w-RA, puf, Cerk, dap, E(spl)mbeta-HLH, pip, Tsp68C, Myo31DF, P5cr-2, Nup62, mRpS33, CG16718-RB, ast, CG12772-RA, Idh-RC, ATPsyngamma, Pde11, milt, fzr, CG14853,
nop5, CG42674, Doc2, Gbeta13F, CG15269-RA, p130CAS-RA, CG32372-RA, rib, CG14950-RB, CG10466, CG45544, PIG-L, l(3)82Fd-RM, scaf, SCCRO3, Tango1, CG34291, CG3655, boi, gcm, CG7326, Inos, CG1910, Obp99d, sli,
CG13046, gol, Hsp23, CG13876-RA, l(2)tid, CG42402-RA, CG31689, Xe7, AcCoAS, CG9480, HnRNP-K, NitFhit, nab, D19A, CG33947, CG9436, Tsp42El, Boot, Gapdh2, Hel25E, S6KL, CG2765, HDAC4, Targ1, CG33047,
MRP, CtsL1, CG2065, BomS2, CG31759-RC, gcm2, CG7368, GluProRS, RpL22, Drep1, mask, Hsp70Aa, Mid1, CG33155, lama, mino, HDAC6-RB, GlcAT-P, PsGEF, hrg, Gbeta76C, p47, LRP1, IP3K2, mamo,
Myo61F, Nup44A, CG32694-RD, tgy, CG11180, GlyRS, CG33111, CG46281, aqz, Act5C, 14-3-3zeta, SmD3, CG34359-RC, Karl, JhI-26, mxt, Skp2, CG7011, Prip, CG44837, CG15771, Tep4, east, l(2)k09913, CG10764,
DmsR-1-RA, X11L, CG13875, glob1, Got2, dmGlut, CG5080, mbl, CG1607, Cyp6a14, CG1265, D2hgdh, smid, CG9281, Liprin-gamma, kek2, Kpc2, Eglp4, Ada2b, Tgi, Rok, CG8353, regucalcin, CG9717, MFS10,
OXA1L, C15, CG34022-RA, Fur1, Hil, side-VIII, CG4286, Mhcl, Pgant2, capricious-like, CG17681-RA, CG30183, alpha-Est10, Pgk, CG32313, 18w, CG10512, ebd2, Lpin, CG32645, syndapin, Fas3, NAT1, Cpr50Cb, CG12708,
Sec61gamma, LManI, repo, CG8100, PGAP1, pyd3, Slh, Tsr1, CG6293, eyg-RA, dpr16, Sgt1, Pex1, CG14995, CG6006, CG7227, CG10863, MED8, Cyp9h1, rdo, nAChRalpha3, Mctp, Pino, CG17163, vn,
Paics, Mvl, CG10444, Cmpk, CG14207, Cyp1, su(w[a]), Dpit47, Hsp67Bc, COX5B, CG2889, step, Hsp70Bc, Idh3a, Syn2, CG14408-RC, CG7557, ERR, CG3091, CG33484-RA, chb, galectin, ash2, pasi1, CG34228,
Gk2, Idh, pxb, Anp32a, fry, PGRP-LF, CG30466, CG5849, tj, RpL10Ab, Df31, AdamTS-A, nwk, Dr, CycE, Tbcc, CLIP-190, siz, Atg8a, bchs, C3G, CG14629, Nost, CG5149, Hs6st,
comm, CG6959, Rrp40, par-1, CG8249, CG12581-RA, mys, Fhos, Sp7, CG43074-RA, CG43658, ND-B18, yellow-e, Ugt316A1, CG17625, Mekk1, CG42516, spoon, CG13506, CG46491, CG14855, BORCS7, SPoCk, Ifrd1, CG7966,
grp, CG33555-RA, mira, CG33647, Parg, CG42450, CG5445, ct, sut1, yellow-f, TrpRS, CG14778-RA, SMSr, glec, tko, PAN3, CG1695, CG17652, CG46301, Nckx30C, Mtp, rt, moody, Ntl, drn,
Toll-6, Ctps, Hr3, Acp76A, Daxx, l(3)L1231, CG14304-RB, GstE10, LamC, Rbp6, CG13654, Ace, CG14304, Cyp301a1, CG15803-RA, pnut, CG7220, Vha44, Set2, CG3168, ImpL2, Dysb, GstE2, disco, CG30403-RB
